iron ion transmembrane transporter activity
Candida tropicalis MYA-3404, Gene Ontology annotations

Enables the transfer of iron (Fe) ions from one side of a membrane to the other.

Identifier: GO:0005381
Synonyms: iron cation channel activity; iron channel activity; iron transporter activity; transmembrane iron ion permease activity; transmembrane iron permease activity
Parent terms: is a transition metal ion transmembrane transporter activity
Child terms with annotated genes: ferrous iron transmembrane transporter activity (1)
Aspect: molecular function
Evidence codes: IEA electronic annotation

Genes annotated directly (3):
- FTR1 (high-affinity iron permease): enables, IEA
- FTR2 (Ftr2p): enables, IEA
- MRS4 (Fe(2+) transporter): enables, IEA
